Organism: Mus musculus
Source: miEAA, miRWalk GO mature

microRNAs (8):
- mmu-miR-149-5p
- mmu-miR-17-5p
- mmu-miR-21a-5p
- mmu-miR-223-3p
- mmu-miR-30e-5p
- mmu-miR-340-5p
- mmu-miR-362-5p
- mmu-miR-451a

microRNA set: GO0001955 blood vessel maturation
